Organism: Homo sapiens
Source: Harmonizome dataset GAD Gene-Disease Associations
Set type: disease
Association: gene-disease associations curated from genetic association studies
Measurement: genetic association by data aggregation from genome-wide association and other genetic association studies

Genes (20):
GSTM3, GSTM1, PTCH1, ERCC1, IL6, IL1B, CCND1, RNH1, IL10, GSTP1, ERCC2, PTGS2, HFE, XRCC1, POLR1G, GSTT1, MTHFR, XRCC3, XPC, NBN

Gene list: skin cancer, non-melanoma
disease cluster belonging to disease group cancer (Genetic Association Database)
